# Response to Fibroblast Growth Factor (GO:0071774)

Organism: Homo sapiens
Source: Enrichr library GO Biological Process 2026
Set type: genes annotated to a Gene Ontology biological process
Resource: http://www.geneontology.org/

Genes (20):
- DSTYK (dual serine/threonine and tyrosine protein kinase)
- CCL5 (C-C motif chemokine ligand 5)
- ELK1 (ETS transcription factor ELK1)
- IER2 (immediate early response 2)
- ITGB1BP1 (integrin subunit beta 1 binding protein 1)
- CXCL8 (C-X-C motif chemokine ligand 8)
- EGR3 (early growth response 3)
- ZFP36 (ZFP36 zinc finger CCCH-type)
- DLL4 (delta like canonical Notch ligand 4)
- FGFR1 (fibroblast growth factor receptor 1)
- ZFP36L2 (ZFP36 like 2 zinc finger CCCH-type)
- CRIPTO (cripto, EGF-CFC family member)
- CD44 (CD44 molecule (IN blood group))
- TBX1 (T-box transcription factor 1)
- NDNF (neuron derived neurotrophic factor)
- NR4A1 (nuclear receptor subfamily 4 group A member 1)
- HYAL2 (hyaluronidase 2)
- HYAL1 (hyaluronidase 1)
- CCL2 (C-C motif chemokine ligand 2)
- ZFP36L1 (ZFP36 like 1 zinc finger CCCH-type)
